Organism: Xenopus laevis
Source: Gene Ontology annotations
Aspect: biological process
Evidence codes: IEA electronic annotation

Genes annotated directly (2):
- pan3.L (poly(A) specific ribonuclease subunit PAN3 L homeolog): acts upstream of or within, IEA
- pan3.S (poly(A) specific ribonuclease subunit PAN3 S homeolog): acts upstream of or within, IEA

GO term: nuclear-transcribed mRNA poly(A) tail shortening
Shortening of the poly(A) tail of a nuclear-transcribed mRNA from full length to an oligo(A) length.
Identifier: GO:0000289
Parent terms: is a nuclear-transcribed mRNA catabolic process; part of nuclear-transcribed mRNA catabolic process, deadenylation-dependent decay
